adrb1
Homo sapiens, Harmonizome dataset GeneRIF Biological Term Annotations

adrenoceptor beta 1. The adrenergic receptors (subtypes alpha 1, alpha 2, beta 1, and beta 2) are a prototypic family of guanine nucleotide binding regulatory protein-coupled receptors that mediate the physiological effects of the hormone epinephrine and the neurotransmitter norepinephrine. Specific polymorphisms in this gene have been shown to affect the resting heart rate and can be involved in heart failure. [provided by RefSeq, Jul 2008] (NCBI Entrez Gene Database, 153)

Set type: biological term
Association: gene-biological term associations from literature-supported statements describing functions of genes
Measurement: association by literature curation

Genes (16):
HLA-DRB1, HLA-C, HLA-A, ADRB1, UCP3, SLC6A4, ADRB2, ACE, GNB3, HLA-B, ADRA2C, UGT1A1, DBH, CYP2D6, ADRA1A, NELL1
